# standing

Organism: Homo sapiens
Source: Harmonizome dataset GeneRIF Biological Term Annotations
Set type: biological term
Association: gene-biological term associations from literature-supported statements describing functions of genes
Measurement: association by literature curation

Genes (11):
CPSF6, VEGFA, ACE, CAMK2G, SELP, NOD2, SERPINB11, IL6, PLA2G7, TNF, TRPV6
